microRNA set: P00019 Endothelin signaling pathway
Species: Mus musculus
Database: miEAA, miRWalk Pathways mature

microRNAs (32):
- mmu-miR-9-5p
- mmu-miR-143-3p
- mmu-mir-29a
- mmu-miR-17-5p
- mmu-miR-7b-5p
- mmu-let-7b-5p
- mmu-miR-15a-5p
- mmu-miR-126a-3p
- mmu-miR-223-3p
- mmu-miR-301b-3p
- mmu-miR-149-5p
- mmu-miR-34b-5p
- mmu-miR-758-3p
- mmu-miR-340-5p
- mmu-miR-199a-3p
- mmu-miR-30e-5p
- mmu-miR-19b-3p
- mmu-miR-190a-5p
- mmu-miR-142a-3p
- mmu-miR-362-5p
- mmu-miR-297a-5p
- mmu-miR-709
- mmu-miR-24-3p
- mmu-miR-181a-5p
- mmu-miR-136-5p
- mmu-miR-145a-5p
- mmu-miR-26a-5p
- mmu-miR-101a-3p
- mmu-miR-324-3p
- mmu-miR-124-3p
- mmu-miR-425-5p
- mmu-miR-451a
